Organism: Rattus norvegicus
Source: Alliance of Genome Resources disease annotations
Evidence codes: IEA electronic annotation

Associated genes (1):
- Kl (Klotho): implicated via orthology, IEA based on KL (Hsa)

Disease: intracranial embolism
Blocking of a blood vessel in the SKULL by an EMBOLUS which can be a blood clot (THROMBUS) or other undissolved material in the blood stream. Most emboli are of cardiac origin and are associated with HEART DISEASES. Other non-cardiac sources of emboli are usually associated with VASCULAR DISEASES.
Identifier: DOID:4372
Synonyms: Brain Emboli; Brain Embolism; Brain Embolus; Cerebral Emboli; Cerebral Embolism; Cerebral embolism with cerebral infarction
Parent terms: is a cerebrovascular disease; is a Intracranial Embolism and Thrombosis
